Muscle-pericyte cell
Homo sapiens, Harmonizome dataset Tabula Sapiens Gene-Cell Associations

pericyte cell from muscle associated with CL_0000669 (Tabula Sapiens)

Set type: cell type
Association: gene-cell type associations by differential expression of gene across cell types
Measurement: gene expression by RNA-seq

Genes (100):
- GPAT2 (glycerol-3-phosphate acyltransferase 2, mitochondrial)
- HIGD1B (HIG1 hypoxia inducible domain family member 1B)
- GUCY1A2 (guanylate cyclase 1 soluble subunit alpha 2)
- SSTR2 (somatostatin receptor 2)
- SCN4B (sodium voltage-gated channel beta subunit 4)
- GABBR2 (gamma-aminobutyric acid type B receptor subunit 2)
- ADRA2B (adrenoceptor alpha 2B)
- HAPLN2 (hyaluronan and proteoglycan link protein 2)
- DCLK3 (doublecortin like kinase 3)
- OPN4 (opsin 4)
- EGFLAM (EGF like, fibronectin type III and laminin G domains)
- COX4I2 (cytochrome c oxidase subunit 4I2)
- RGS5 (regulator of G protein signaling 5)
- GJA4 (gap junction protein alpha 4)
- HTR1F (5-hydroxytryptamine receptor 1F)
- NRIP2 (nuclear receptor interacting protein 2)
- AGAP2 (ArfGAP with GTPase domain, ankyrin repeat and PH domain 2)
- DNAJC27 (DnaJ heat shock protein family (Hsp40) member C27)
- ELAVL3 (ELAV like RNA binding protein 3)
- NOTCH3 (notch receptor 3)
- LZTS1 (leucine zipper tumor suppressor 1)
- SCN3A (sodium voltage-gated channel alpha subunit 3)
- CBFA2T3 (CBFA2/RUNX1 partner transcriptional co-repressor 3)
- RGS16 (regulator of G protein signaling 16)
- GRIP2 (glutamate receptor interacting protein 2)
- GABRD (gamma-aminobutyric acid type A receptor subunit delta)
- ADAMTS4 (ADAM metallopeptidase with thrombospondin type 1 motif 4)
- ADAMTS1 (ADAM metallopeptidase with thrombospondin type 1 motif 1)
- TCF15 (transcription factor 15)
- NFASC (neurofascin)
- APOLD1 (apolipoprotein L domain containing 1)
- CCL2 (C-C motif chemokine ligand 2)
- MPZ (myelin protein zero)
- CACNA1H (calcium voltage-gated channel subunit alpha1 H)
- SERTAD1 (SERTA domain containing 1)
- SGIP1 (SH3GL interacting endocytic adaptor 1)
- GRK5 (G protein-coupled receptor kinase 5)
- FBXL13 (F-box and leucine rich repeat protein 13)
- HSPA1B (heat shock protein family A (Hsp70) member 1B)
- EPS8 (EGFR pathway substrate 8, signaling adaptor)
- RASD2 (RASD family member 2)
- ARHGEF7 (Rho guanine nucleotide exchange factor 7)
- COXFA4L2 (cytochrome c oxidase hypoxia associated subunit FA4L2)
- ITGA7 (integrin subunit alpha 7)
- HSPA1A (heat shock protein family A (Hsp70) member 1A)
- FADS3 (fatty acid desaturase 3)
- DAAM2 (dishevelled associated activator of morphogenesis 2)
- RGS6 (regulator of G protein signaling 6)
- DCBLD1 (discoidin, CUB and LCCL domain containing 1)
- PLEKHG3 (pleckstrin homology and RhoGEF domain containing G3)
- DTX3 (deltex E3 ubiquitin ligase 3)
- PTGDR2 (prostaglandin D2 receptor 2)
- ZNF442 (zinc finger protein 442)
- CLMN (calmin)
- RGL3 (ral guanine nucleotide dissociation stimulator like 3)
- PPP1R12C (protein phosphatase 1 regulatory subunit 12C)
- DNAJB1 (DnaJ heat shock protein family (Hsp40) member B1)
- ARHGEF17 (Rho guanine nucleotide exchange factor 17)
- RIMS1 (regulating synaptic membrane exocytosis 1)
- CSAG1 (chondrosarcoma associated gene 1)
- MYO1B (myosin IB)
- KLHL23 (kelch like family member 23)
- NMS (neuromedin S)
- TEX29 (testis expressed 29)
- TINAGL1 (tubulointerstitial nephritis antigen like 1)
- AVPR1A (arginine vasopressin receptor 1A)
- FAM131B (family with sequence similarity 131 member B)
- SPECC1 (sperm antigen with calponin homology and coiled-coil domains 1)
- DNAJB4 (DnaJ heat shock protein family (Hsp40) member B4)
- WTIP (WT1 interacting protein)
- NEURL1B (neuralized E3 ubiquitin protein ligase 1B)
- SLC2A3 (solute carrier family 2 member 3)
- AOC3 (amine oxidase copper containing 3)
- CASQ2 (calsequestrin 2)
- ITGA1 (integrin subunit alpha 1)
- B4GALNT1 (beta-1,4-N-acetyl-galactosaminyltransferase 1)
- PDZD2 (PDZ domain containing 2)
- CCDC184 (coiled-coil domain containing 184)
- CSPG4 (chondroitin sulfate proteoglycan 4)
- KLF11 (KLF transcription factor 11)
- SLFN11 (schlafen family member 11)
- SEMA4C (semaphorin 4C)
- GPR4 (G protein-coupled receptor 4)
- GADD45B (growth arrest and DNA damage inducible beta)
- C1QTNF9 (C1q and TNF related 9)
- SLCO4A1 (solute carrier organic anion transporter family member 4A1)
- PCDH11X (protocadherin 11 X-linked)
- PEAR1 (platelet endothelial aggregation receptor 1)
- FRY (FRY microtubule binding protein)
- SLC38A11 (solute carrier family 38 member 11)
- RASL11A (RAS like family 11 member A)
- PDE1C (phosphodiesterase 1C)
- RTN4RL2 (reticulon 4 receptor like 2)
- NHERF2 (NHERF family PDZ scaffold protein 2)
- UBA2 (ubiquitin like modifier activating enzyme 2)
- TBX2 (T-box transcription factor 2)
- COL27A1 (collagen type XXVII alpha 1 chain)
- CYTH3 (cytohesin 3)
- LRRC32 (leucine rich repeat containing 32)
- KANK3 (KN motif and ankyrin repeat domains 3)
